Organism: Xenopus tropicalis
Source: Gene Ontology annotations
Aspect: molecular function
Evidence codes: IBA biological aspect of ancestor; IEA electronic annotation

Genes annotated directly (2):
- gja3: enables, IEA; IBA
- gjb2: enables, IEA; IBA

Genes annotated directly: enables, IBA (20):
- gja1
- gja10
- gja4
- gja4.2
- gja7
- gja8
- gja9
- gjb1
- gjb3
- gjb4
- gjb7
- gjc1
- gjc2
- gjd2
- gjd4
- gje1
- LOC100494762
- LOC101734565
- MGC69466 (MGC69466 protein)
- XB5805949

Further genes annotated to more specific terms (2):
gja5, gjd3

GO term: gap junction channel activity
A wide pore channel activity that enables a direct cytoplasmic connection from one cell to an adjacent cell. The gap junction can pass large solutes as well as electrical signals between cells. Gap junctions consist of two gap junction hemi-channels, or connexons, one contributed by each membrane through which the gap junction passes.
Identifier: GO:0005243
Synonyms: innexin channel activity
Parent terms: is a wide pore channel activity
Child terms with annotated genes: gap junction hemi-channel activity (1); gap junction channel activity involved in cell communication by electrical coupling (2)
